Disease: Craniosynostosis-anal anomalies-porokeratosis syndrome
Species: Homo sapiens
Database: Orphanet rare diseases and associated genes
Description: Craniosynostosis - anal anomalies - porokeratosis, or CDAGS, is a very rare condition characterized by craniosynostosis and clavicular hypoplasia, (C), delayed closure of the fontanel (D), anal anomalies (A), genitourinary malformations (G) and skin eruption (S).
Identifier: ORPHA:85199
Parent terms: is a Syndromic craniosynostosis; is a Cleidocranial dysplasia and isolated cranial ossification defect

Associated genes (1):
- RNU12 (RNA, U12 small nuclear): disease-causing germline mutation(s), PMID:34085356
